extrahepatic bile duct adenocarcinoma
Drosophila melanogaster, Alliance of Genome Resources disease annotations

An extrahepatic bile duct carcinoma that derives from epithelial cells of glandular origin.

Identifier: DOID:3495
Synonyms: adenocarcinoma of extrahepatic bile duct; extrahepatic cholangiocarcinoma; extrahepatic cholangiocarcinomas
Parent terms: is a extrahepatic bile duct carcinoma; is a bile duct adenocarcinoma
Evidence codes: IEA electronic annotation

Associated genes (6):
- caly (calypso): implicated via orthology, IEA based on BAP1 (Hsa)
- JhI-21 (Juvenile hormone Inducible-21): marker via orthology, IEA based on SLC7A5 (Hsa)
- mnd (minidiscs): marker via orthology, IEA based on SLC7A5 (Hsa)
- polybromo (polybromo): implicated via orthology, IEA based on PBRM1 (Hsa)
- Rac1 (Rac1): marker via orthology, IEA based on RAC1 (Hsa)
- Rac2 (Rac2): marker via orthology, IEA based on RAC1 (Hsa)
